# Kinome_2901

Organism: Homo sapiens
Source: DSigDB
Evidence: kinase inhibitor profiling, Roche panel

Targets (2):
- CDC7 (cell division cycle 7): Ki 7.94328 nM
- CLK4 (CDC like kinase 4): Ki 3.16228 nM
